# protein autoubiquitination

Organism: Schizosaccharomyces pombe
Source: Gene Ontology annotations
Aspect: biological process
Evidence codes: IBA biological aspect of ancestor

The ubiquitination by a protein of one or more of its own amino acid residues, or residues on an identical protein. Ubiquitination occurs on the lysine residue by formation of an isopeptide crosslink.

Genes annotated directly (1):
- ipa1 (mRNA processing protein): involved in, IBA

Identifier: GO:0051865
Synonyms: protein auto-ubiquitination; protein auto-ubiquitinylation; protein autoubiquitinylation; protein self-ubiquitination; protein self-ubiquitinylation
Parent terms: is a protein ubiquitination
